cGAS/STING signaling pathway
Homo sapiens, Gene Ontology annotations

The series of molecular signals initiated by the binding of a double-stranded DNA or RNA from another organism to cytosolic cyclic GMP-AMP (cGAMP) synthase (cGAS) that activates innate immune responses through production of the second messenger cGAMP, which activates the adaptor STING.

Identifier: GO:0140896
Parent terms: is a cytoplasmic pattern recognition receptor signaling pathway
Aspect: biological process
Evidence codes: IDA direct assay; IEA electronic annotation; TAS traceable author statement

Genes annotated directly (6):
- CGAS (cyclic GMP-AMP synthase): involved in, IDA PMID:23258413; IDA PMID:24077100; IDA PMID:32911482; IDA PMID:32912999; 11 more
- STING1 (stimulator of interferon response cGAMP interactor 1): involved in, IDA PMID:25636800; IDA PMID:28763789; IDA PMID:30842659; IDA PMID:30842662; 11 more
- DDX41 (DEAD-box helicase 41): involved in, IDA PMID:35613581
- RELA (RELA proto-oncogene, NF-kB subunit): involved in, TAS (part of innate immune response; part of positive regulation of cytokine production involved in inflammatory response) PMID:37403426
- TBK1 (TANK binding kinase 1): involved in, TAS (part of innate immune response) PMID:37403426; TAS PMID:37403426
- IRF3 (interferon regulatory factor 3): involved in, TAS (part of innate immune response; part of positive regulation of cytokine production involved in inflammatory response) PMID:37403426; TAS PMID:37403426
